Relations of Homo sapiens CHORDC1 in MSigDB transcription factor motif sets, through Pathway Commons

CHORDC1 has its expression controlled by CRX; ELK1; HSF1; HSF2.